Organism: Canis lupus familiaris
Source: Gene Ontology annotations
Aspect: molecular function
Evidence codes: IEA electronic annotation

Genes annotated directly (3):
- A0A8I3P3N0: enables, IEA
- A0A8I3Q2X4: enables, IEA
- GLUD1: enables, IEA

GO term: L-glutamate dehydrogenase [NAD(P)+] activity
Catalysis of the reaction: L-glutamate + NAD(P)+ + H2O = 2-oxoglutarate + NH4+ + NAD(P)H + H+.
Identifier: GO:0004353
Synonyms: L-glutamate:NAD(P)+ oxidoreductase (deaminating)
Parent terms: is a amino-acid dehydrogenase [NAD(P)+] activity
Child terms with annotated genes: L-glutamate dehydrogenase (NAD+) activity (3)
